# Gtpases (GTPASE)

Organism: Drosophila melanogaster
Source: FlyBase gene groups

Heterotrimeric g-protein alpha subunits (G-SUB-A) (8):
- CG17760 (uncharacterized protein)
- CG30054 (uncharacterized protein)
- cta (concertina)
- Galphaf (G protein alpha subunit f)
- Galphai (G protein alpha subunit i)
- Galphao (G protein alpha subunit o)
- Galphaq (G protein alpha subunit q)
- Galphas (G protein alpha subunit s)

Septins (SEPT) (5):
- pnut (peanut)
- Septin1 (Septin 1)
- Septin2 (Septin 2)
- Septin4 (Septin 4)
- Septin5 (Septin 5)

Mitofusins (MFN) (2):
Marf fzo

Dynamin-like gtpases (DLGTP) (3):
shi, Opa1, Drp1

Signal recognition particle gtpases (SRPGTP) (3):
Srp54k SrpRalpha SrpRbeta

Beta tubulins (B-TUB) (5):
- betaTub65B (beta-Tubulin at 65B)
- betaTub85D (beta-Tubulin at 85D)
- betaTub97EF (beta-Tubulin at 97EF)
- betaTub56D (beta-Tubulin at 56D)
- betaTub60D (beta-Tubulin at 60D)

Translational gtpases (TRGTP) (18):
eIF2gamma, eRF3, waw, eEF1alpha2, eEF1alpha1, eEFSec, mEFG1, mEFTu2, Dgp-1, HBS1, mEFTu1, eIF5B, CG33158, CG2017, mIF2, eEF2, CG4849, mRRF2

Ylqf/yawg gtpases (YGTP) (4):
Ns1, Ns2, Ns3, Ns4

Unclassified gtpases (GTPASE-U) (18):
128up, atl, CenG1A, CG10222, CG10628, CG13390, CG15399, CG17141, CG18528, CG2656, CG3704, CG6195, CG7728, Gyc88E, Non1, RecQ5, Scp2, Tsr1

Ras gtpase superfamily (RAS-SF) (80):
Arf1, Arf4, Arf6, Arfrp1, Arl1, Arl2, Arl4, Arl5, Arl6, Arl8, Cdc42, CG11356, CG13375, CG13692, CG14669, CG17819, CG30158, CG42541, CG4789, CG5160, CG8500, CG8519, CG8641, dnd, Miro,
Mtl, Rab1, Rab10, Rab11, Rab14, Rab18, Rab19, Rab2, Rab21, Rab23, Rab26, Rab27, Rab3, Rab30, Rab32, Rab35, Rab39, Rab4, Rab40, Rab5, Rab6, Rab7, Rab8, Rab9, Rab9D,
Rab9Db, Rab9E, Rab9Fa, Rab9Fb, RabX1, RabX2, RabX4, RabX5, RabX6, Rac1, Rac2, RagA-B, RagC-D, Rala, Ran, Ran-like, Rap1, Rap2l, Ras64B, Ras85D, Rgk1, Rgk2, Rgk3, Rheb, Rho1,
RhoBTB, RhoL, RhoU, Ric, Sar1

Identifier: FBgg0001569
Parent terms: subgroup of Nucleoside triphosphate phosphatases (NTPASE)
Child terms with annotated genes: Heterotrimeric g-protein alpha subunits (G-SUB-A) (8); Septins (SEPT) (5); Mitofusins (MFN) (2); Dynamin-like gtpases (DLGTP) (3); Signal recognition particle gtpases (SRPGTP) (3); Beta tubulins (B-TUB) (5); Translational gtpases (TRGTP) (18); Ylqf/yawg gtpases (YGTP) (4); Unclassified gtpases (GTPASE-U) (18); Ras gtpase superfamily (RAS-SF) (80)
